Organism: Rattus norvegicus
Source: Gene Ontology annotations
Aspect: biological process
Evidence codes: IBA biological aspect of ancestor; IDA direct assay; IEA electronic annotation; IMP mutant phenotype; ISO sequence orthology; ISS sequence or structural similarity

Genes annotated directly (5):
- Gsto1 (glutathione S-transferase omega 1): involved in, ISS; IBA; IEA; ISO
- Mir125a (microRNA 125a): involved in, IDA PMID:27085842
- Gsto2 (glutathione S-transferase omega 2): involved in, ISS; IBA; IEA; ISO
- Clstn3 (calsyntenin 3): involved in, ISO
- Slc23a2 (solute carrier family 23 member 2): involved in, IMP PMID:10331392

Genes annotated directly: acts upstream of or within, ISO (5):
Atp1a3, Atp1a2, Ero1a, Gclc, Selenon

Further genes annotated to more specific terms (3):
- Gulo (gulonolactone (L-) oxidase)
- Rgn (regucalcin)
- Akr1a1 (aldo-keto reductase family 1 member A1)

GO term: L-ascorbic acid metabolic process
The chemical reactions and pathways involving L-ascorbic acid, (2R)-2-[(1S)-1,2-dihydroxyethyl]-4-hydroxy-5-oxo-2,5-dihydrofuran-3-olate; L-ascorbic acid is vitamin C and has co-factor and anti-oxidant activities in many species.
Identifier: GO:0019852
Synonyms: ascorbate metabolic process; ascorbate metabolism; L-ascorbic acid metabolism; vitamin C metabolic process; vitamin C metabolism
Parent terms: is a monosaccharide metabolic process; is a carboxylic acid metabolic process; is a lactone metabolic process
Child terms with annotated genes: L-ascorbic acid biosynthetic process (4)
